ADP biosynthetic process (GO:0006172)
Drosophila melanogaster, FlyEnrichr library GO Biological Process GeneRIF

Set type: genes linked to the term through PubMed papers that mention both

Genes (10):
192347, Apc, Axn, His2Av, Khc, Parp1, Pld, Rhau, Tnks, Wnt5
